# ZNF730 (zinc finger protein 730)

Organism: Homo sapiens
Source: ChEA3, GTEx co-expression library
Content: the 300 genes whose expression follows the factor's most closely across GTEx samples

Co-expressed genes (300):
KIF15, FBXO43, GINS1, NUF2, PLK4, SGO2, CDCA2, SUV39H2, BUB1B, CCDC138, BRIP1, TTK, CDCA5, CDC25C, PBK, KIF18A, NEK2, DTL, BUB1, KNL1, CCNB2, CDC25A, CDC45, ZWILCH, SPAG5,
DBF4, NCAPH, EME1, DIAPH3, AUNIP, TRIP13, ORC6, KPNA2, RAD51, KIF2C, FANCI, TMPO-AS1, C18orf54, CENPH, G2E3, ZNF829, RAD54L, CDCA8, CENPU, TDP1, TOP2A, CEP152, PLK1, CKS2, PTTG1,
KNTC1, FANCD2, CAPRIN1, HASPIN, C4orf46, GMPS, MIS18A, TIPIN, ZBTB32, HMMR, VRK1, FANCM, ASF1B, LINC00293, TPTE2, CDKN3, XRCC2, SPATA3-AS1, CCDC18, CCDC150, RACGAP1, UBE2N, MMS22L, HYLS1, NSD2,
ZNF679, KIF24, CCDC34, EFCAB11, ZNF85, TFAM, TYMS, AGBL3, CETN3, ZNF318, NUP155, MND1, UBE2S, CDCA3, DMC1, DDHD1, LEKR1, CPSF3, MSL3B, CCT2, HAUS6, FANCA, PKMYT1, ITPRIPL1, ZWINT,
GSTCD, POC1A, LRRIQ3, CDC20, KIAA0586, RANBP1, MEX3C, DBF4B, TH2LCRR, IPO5, DNAH8, RAD51AP1, LRR1, USP1, MTFR2, STIL, RAD51D, PSMG1, CNTRL, KIF2A, NCAPG, DEPDC1B, KDM4D, LINC01858, LINC01859,
FOXM1, ZNF479, CSE1L, CEP72, C11orf65, HJURP, CLSPN, TROAP, RAD17, LINC00454, TPX2, SENP1, DSCR9, HELLS, RNF138, GTSE1, ZNF546, VASH2, BRCA1, CIP2A, GINS2, AURKA, SMC2, PSMA8, LINC01685,
DDX20, NDC80, SLC9B1, MCM4, ZNF723, SYCE2, ST7-OT4, ZFAND4, SPA17, TULP2, NCAPG2, RNF32, OR2H1, TRAIP, TSSK4, RIBC2, CEP76, HSF2BP, WDR54, SPATA31D1, ISG20L2, FIRRM, SPDL1, CIBAR1P2, TEX30,
ZNF32-AS3, CFAP57, DLGAP5, CCT8L2, SPATA31D3, TMEM277P, LMNB1-DT, CCNYL2, C3orf38, DBIL5P, PRKAR2A-AS1, SASS6, RGS22, KIF11, ASNSP1, ACRV1, FAM217A, DNMT1, NUP62, EZH2, DSN1, EFCAB6, INTS7, CENPS, EDRF1,
RPL39L, SPATA31H1, CALR3, TTTY12, RFPL3S, CCDC54, SCAND3, LINC01095, BEND4, FSCB, KPNB1, C2orf42, SMG7-AS1, SPACA7, COIL, PMFBP1, FAM186B, PAPOLB, MAP3K14-AS1, FBXO24, ERICH6, KIF20B, DNAJC5B, SUN3, RGSL1,
RNF148, PPM1G, PMS1, PP2D1, PRMT5-AS1, STAG3, BTG4, CENPF, UBR7, ZNF560, KDM1A, RUVBL2, ZNF649-AS1, PWRN2, PACRG-AS2, ATXN3L, WDHD1, MIEF1, ZPBP2, ZNF473, PHACTR2-AS1, SAMD15, CPA5, CCDC185, SPATA31F1,
S1PR2, PLCZ1, PFN4, POLR2D, PJVK, TEDC2, PRC1, SLFNL1, SPACA1, TSSK1B, TOPBP1, MROH2B, DPY19L2P2, HSF5, FAM186A, LINC01744, AKAP3, CATSPER2P1, SPATA31G1, KLHL10, LRRC74A, GTSF1, DEUP1, ZC3H11D, SHCBP1L,
DRC10, FAM221B, RGPD3, MAD2L1, TTC21A, TBC1D28, CSNK1G1, CAGE1, CCDC89, NUP188, NUTM1, LYAR, TUBG1, BRDT, CATSPERT, FNDC11, ACRBP, C16orf90, DHX57, CSMD2-AS1, LINC00616, LINC00559, ORC1, ACTRT3, SPACA4
